CDK11A (Homo sapiens): relations recorded in MSigDB transcription factor motif sets

CDK11A has its expression controlled by ATP12A; CEBPG; FOXJ1; FOXO3; GABPA; GABPB2; POU3F2.